Relations of Homo sapiens NAGK in curated interaction databases, through Pathway Commons

NAGK interacts with ACTR10 (IntAct/BioGRID) [PMID 25416956]; AGPAT1 (BioGRID) [PMID 33961781]; AGR2 (BioGRID) [PMID 30575818]; AHCY (IntAct) [PMID 28877994]; AHDC1 (BioGRID) [PMID 33961781]; AKAP8 (BioGRID) [PMID 33961781]; AMOT (BioGRID) [PMID 33961781]; ANKRD1 (IntAct/BioGRID) [PMID 32296183]; ARID1B (IntAct/BioGRID) [PMID 28514442, 33961781]; BCCIP (BioGRID) [PMID 22863883]; BCR (IntAct/BioGRID) [PMID 28514442, 33961781]; BNIP5 (BioGRID) [PMID 33961781]; C11orf58 (BioGRID) [PMID 22863883]; C18orf21 (BioGRID) [PMID 33961781]; C1orf35 (BioGRID) [PMID 33961781]; C2CD5 (IntAct/BioGRID) [PMID 28514442, 33961781]; C2orf68 (BioGRID) [PMID 26186194]; CASP6 (IntAct) [PMID 32814053]; CCDC120 (BioGRID) [PMID 33961781]; CCDC158 (IntAct/BioGRID/HPRD) [PMID 16189514]; CCK (IntAct) [PMID 32814053]; CCNF (BioGRID) [PMID 36114006]; CCR1 (BioGRID) [PMID 33961781]; CDKN2C (IntAct/BioGRID) [PMID 25416956, 25910212, 31515488]; CEP43 (IntAct/BioGRID) [PMID 21900206].
NAGK interacts with CERS3 (BioGRID) [PMID 33961781]; CFTR (IntAct) [PMID 26618866]; CHORDC1 (BioGRID) [PMID 22863883]; CNN2 (IntAct/BioGRID) [PMID 28514442, 33961781]; CTTN (IntAct) [PMID 28877994]; DACH1 (IntAct/BioGRID/HPRD) [PMID 16189514, 21516116, 25416956, 32296183]; DCP2 (BIND/IntAct/BioGRID/HPRD) [PMID 15231747]; DDX19B (BioGRID) [PMID 26186194]; DDX39A (BioGRID) [PMID 22863883]; DISC1 (IntAct) [PMID 31413325]; DSCR9 (IntAct) [PMID 35914814]; DVL2 (BioGRID) [PMID 36398662]; DYNC1I1 (IntAct/BioGRID) [PMID 21900206]; DYNLRB1 (BioGRID) [PMID 27646688]; E2F1 (BIND) [PMID 12808131]; ENG (IntAct/BioGRID) [PMID 31540324]; EPB41L5 (IntAct/BioGRID) [PMID 28514442, 33961781]; ERCC6L (IntAct/BioGRID) [PMID 28514442]; EVA1B (BioGRID) [PMID 33961781]; FBXO32 (BioGRID) [PMID 33462405]; FOXC1 (BioGRID) [PMID 33961781]; FRMPD2 (BioGRID) [PMID 33961781]; GAS2L1 (BioGRID) [PMID 26186194]; GCLM (BioGRID) [PMID 22863883]; GDA (BioGRID) [PMID 22863883].
NAGK interacts with GNAI2 (BioGRID) [PMID 22863883]; GNPNAT1 (IntAct/BioGRID) [PMID 21988832]; GOT1 (BioGRID) [PMID 33961781]; GRAP2 (BioGRID) [PMID 26186194]; HK2 (BioGRID) [PMID 35831314]; HNF4A (BIND) [PMID 14988562]; HNRNPH1 (IntAct/BioGRID) [PMID 28514442, 33961781]; HNRNPH2 (BioGRID) [PMID 33961781]; HOXA7 (BioGRID) [PMID 33961781]; HOXB6 (IntAct/BioGRID) [PMID 28514442, 33961781]; HOXB9 (IntAct/BioGRID) [PMID 28514442, 33961781]; HSPD1 (BioGRID) [PMID 22863883]; KDM6B (BioGRID) [PMID 30224337]; KHDRBS2 (IntAct/BioGRID) [PMID 28514442, 33961781]; KYNU (BioGRID) [PMID 22863883]; LACTB2 (BioGRID) [PMID 21988832]; LAMP2 (IntAct) [PMID 32814053]; LDHA (BioGRID) [PMID 22863883]; LDHAL6B (BioGRID) [PMID 22863883]; LENG1 (IntAct/BioGRID) [PMID 21900206]; LIMCH1 (BioGRID) [PMID 26186194]; LMNA (BioGRID) [PMID 32344865]; LMO1 (IntAct/BioGRID) [PMID 27107012, 32296183]; LNX1 (IntAct/BioGRID/HPRD) [PMID 16189514, 29892012, 32296183]; LNX2 (IntAct/BioGRID) [PMID 27107012].
NAGK interacts with LSM8 (HPRD) [PMID 15231747]; MAX (BIND) [PMID 12808131]; MBNL1 (BioGRID) [PMID 33961781]; MCM3 (IntAct/BioGRID) [PMID 28514442]; MCM5 (IntAct/BioGRID) [PMID 28514442, 33961781]; MEOX1 (IntAct/BioGRID) [PMID 25416956]; MTHFD2 (IntAct/BioGRID) [PMID 21516116, 25416956, 32296183]; MYCL (IntAct/BioGRID) [PMID 28514442, 33961781]; NAPA (IntAct) [PMID 28877994]; NAPG (IntAct) [PMID 28877994]; NFKB1 (IntAct) [PMID 25609649]; NHLRC2 (BioGRID) [PMID 31594818]; NRSN1 (BioGRID) [PMID 33961781]; NTAQ1 (IntAct/BioGRID) [PMID 27107012, 32296183]; NUDC (BioGRID) [PMID 33374456]; NUP35 (BioGRID) [PMID 32344865]; OR2A4 (BioGRID) [PMID 33961781]; P2RX6 (BioGRID) [PMID 33961781]; PATL1 (IntAct/BioGRID) [PMID 28514442, 33961781]; PHF11 (BioGRID) [PMID 33961781]; PHGDH (IntAct) [PMID 28877994]; PIGA (IntAct/BioGRID) [PMID 28514442, 33961781]; PIGT (BioGRID) [PMID 33961781]; PINK1 (BioGRID) [PMID 33961781]; PJA1 (BioGRID) [PMID 21461837].
NAGK interacts with PKM (IntAct/BioGRID) [PMID 21900206]; PLEKHA7 (IntAct) [PMID 28877994]; PLPBP (BioGRID) [PMID 22863883]; PPHLN1 (IntAct/BioGRID) [PMID 21900206]; PPIL2 (IntAct/BioGRID) [PMID 28514442, 33961781]; PPIL4 (IntAct/BioGRID) [PMID 28514442]; PRELP (BioGRID) [PMID 33961781]; PRKN (BioGRID) [PMID 35256949]; PRNP (IntAct/BioGRID) [PMID 29791485]; PRPF19 (BioGRID) [PMID 35831314]; PRRC2B (IntAct/BioGRID) [PMID 28514442, 33961781]; RAB11A (BioGRID) [PMID 33961781]; RAI1 (IntAct/BioGRID) [PMID 28514442, 33961781]; RAMAC (BioGRID) [PMID 33961781]; RBM3 (IntAct/BioGRID) [PMID 28514442, 33961781]; RBM6 (IntAct/BioGRID) [PMID 28514442, 33961781]; RECQL4 (BioGRID) [PMID 29229926]; REL (IntAct/BioGRID) [PMID 25416956]; RIGI (BioGRID) [PMID 32513696]; RNF115 (BioGRID) [PMID 33961781]; RNF181 (BioGRID) [PMID 33961781]; RPN1 (IntAct) [PMID 28877994]; RPRD1B (IntAct) [PMID 28877994]; RPSA (IntAct) [PMID 28877994]; RRBP1 (IntAct) [PMID 28877994].
NAGK interacts with RSPRY1 (IntAct) [PMID 28877994]; SAFB (IntAct) [PMID 28877994]; SARAF (BioGRID) [PMID 33961781]; SCAF8 (IntAct/BioGRID) [PMID 28514442, 33961781]; SCRN1 (BioGRID) [PMID 22863883]; SDC4 (IntAct) [PMID 28877994]; SDCBP (IntAct/BioGRID) [PMID 25416956, 32296183]; SEC13 (IntAct) [PMID 28877994]; SEC23A (IntAct) [PMID 28877994]; SEC23B (IntAct) [PMID 28877994]; SEC24C (IntAct) [PMID 28877994]; SEH1L (IntAct) [PMID 28877994]; SEMA7A (IntAct) [PMID 28877994]; SEPHS1 (IntAct) [PMID 28877994]; SEPTIN2 (IntAct) [PMID 28877994]; SEPTIN7 (IntAct) [PMID 28877994]; SERPINH1 (IntAct) [PMID 28877994]; SET (IntAct) [PMID 28877994]; SETD1A (IntAct) [PMID 28877994]; SETD5 (IntAct/BioGRID) [PMID 28514442, 33961781]; SF1 (IntAct/BioGRID) [PMID 28514442, 28877994, 33961781]; SF3B3 (IntAct/BioGRID) [PMID 21900206]; SFPQ (IntAct) [PMID 28877994]; SGF29 (IntAct) [PMID 28877994]; SGTA (IntAct) [PMID 28877994].
NAGK interacts with SH3GL1 (IntAct) [PMID 28877994]; SH3GLB1 (IntAct) [PMID 32814053]; SH3KBP1 (IntAct) [PMID 28877994]; SHISA6 (BioGRID) [PMID 33961781]; SHKBP1 (IntAct) [PMID 28877994]; SIPA1L3 (IntAct) [PMID 28877994]; SLBP (IntAct) [PMID 28877994]; SLC25A6 (BioGRID) [PMID 33961781]; SMAD2 (IntAct/BioGRID/HPRD) [PMID 15231748]; SMAD9 (IntAct/BioGRID/HPRD) [PMID 15231748]; SMN1 (IntAct) [PMID 28877994]; SMN2 (IntAct) [PMID 28877994]; SMS (BioGRID) [PMID 22863883]; SMTN (IntAct) [PMID 28877994]; SNRNP70 (IntAct) [PMID 28877994]; SNW1 (IntAct) [PMID 28877994]; SNX9 (IntAct) [PMID 28877994]; SORBS1 (IntAct) [PMID 28877994]; SORBS2 (IntAct) [PMID 28877994]; SORD (BioGRID) [PMID 22863883]; SOX2 (BioGRID) [PMID 34732716]; SPINT1 (IntAct) [PMID 28877994]; SPMIP6 (BioGRID) [PMID 26186194]; SPRED1 (IntAct/BioGRID) [PMID 21900206]; SPTAN1 (IntAct) [PMID 28877994].
NAGK interacts with SPTBN1 (IntAct) [PMID 28877994]; SQSTM1 (IntAct) [PMID 28877994]; SRC (IntAct) [PMID 28877994]; SRPK2 (BioGRID) [PMID 26167880]; SRRM2 (IntAct) [PMID 28877994]; SRRT (IntAct) [PMID 28877994]; SSR1 (IntAct) [PMID 28877994]; SSUH2 (BioGRID) [PMID 33961781]; STIM2 (BioGRID) [PMID 33961781]; STK16 (BioGRID/HPRD) [PMID 11741987]; STOML2 (IntAct) [PMID 28877994]; STON2 (IntAct) [PMID 28877994]; STX17 (BioGRID) [PMID 33961781]; SYNE4 (IntAct/BioGRID) [PMID 21900206]; TAF1 (BIND) [PMID 12808131]; TATDN2 (BioGRID) [PMID 33961781]; TCF12 (IntAct/BioGRID) [PMID 25416956]; TERF1 (IntAct/BioGRID) [PMID 28514442, 33961781]; TES (BioGRID) [PMID 22863883]; TNNT1 (IntAct/BioGRID) [PMID 21900206]; TNS2 (BioGRID) [PMID 28675297]; TRIM67 (BioGRID) [PMID 36215168]; TXNDC5 (BioGRID) [PMID 35831314]; UPK1A (BioGRID) [PMID 33961781]; USP15 (BioGRID) [PMID 33961781].
NAGK interacts with WDR1 (BioGRID) [PMID 22863883]; WDR82 (IntAct/BioGRID) [PMID 21900206]; WIPI2 (BioGRID) [PMID 26186194, 33961781]; XPNPEP1 (BioGRID) [PMID 26344197]; XRN1 (IntAct/BioGRID) [PMID 28514442, 33961781]; XRN2 (BioGRID) [PMID 35831314]; YLPM1 (IntAct/BioGRID) [PMID 28514442, 33961781]; ZBTB43 (IntAct/BioGRID) [PMID 28514442, 33961781]; ZC3HC1 (BioGRID) [PMID 33961781]; ZDHHC19 (BioGRID) [PMID 33961781]; ZIC2 (IntAct/BioGRID) [PMID 28514442, 33961781].